# MP_DECREASED_CIRCULATING_ALKALINE_PHOSPHATASE_LEVEL

Organism: Mus musculus
Source: MSigDB 2026.2.Mm, Mammalian Phenotype Ontology

reduced concentration in the blood of the enzyme which hydrolyzes orthophosphoric monoesters

Members (141):
Abcc2, Myl2, Slc35d1, Cfap36, Slc38a10, Kctd15, Exoc6, Spred1, Tnxb, Ldha, Dbnl, Kyat1, Setd1a, Phex, Pwwp3a, Serping1, Xylb, Lrig1, Cimip6, Rybp, Cnmd, Blcap, Fuom, Atp2a2, Tm6sf2,
Csnk1g3, Nufip2, Hectd1, Oat, Prrt2, Gatm, Selenbp1, Dsg2, Tuft1, Ap1ar, Alpl, Cnot4, Usp1, Gzf1, Abca13, Wwox, Uqcrh, Col1a1, Itch, Tfeb, Klhdc10, Erc1, Arpc1b, Pkd1, Il2ra,
Lhx1, Phf14, Ngfr, Adgrb3, Prkra, G3bp1, Rnf10, Gcdh, Lypla1, Rps6kc1, Phykpl, Nlrp2, Itgb8, Has3, Ing4, Clptm1l, Scn4a, Sbf1, Sec24a, Asphd1, Pak6, Man2a1, Card11, Cmah, Glrb,
Amfr, Mtmr2, Adipor1, Lbr, Rhd, Ldlrad1, Dcaf5, Irag1, Akap7, Smad3, Cyp19a1, Dnah1, Tbc1d10a, Lrrfip1, Wbp1l, Galnt3, Fbrs, Depdc5, Cep19, Col10a1, Supt7l, Kbtbd8, Prkaa2, Rbfox3, Pgc,
Rgl3, Lmnb1, Csf1, Hr, Nrxn1, Ash2l, Tek, Rrm2b, Npr2, Smarcb1, Flywch1, Slc2a12, Snx8, Hnrnpab, Txnip, Aldh2, Pla2g4e, Ubp1, Polr3d, Grhl3, Ndufb9, Twf1, Nxn, Sst, Dst,
Fhip1b, Ltn1, Iah1, Teddm1a, Limd1, Gulo, Cidec, Tmem116, Hibadh, Tyw1, Lrig3, Vps13b, Lrrk1, Stat1, Cgref1, Atp5if1

Exact source: MP:0002966
